# insulin signaling pathway

Organism: Mus musculus
Source: Rat Genome Database Pathway Ontology annotations
Evidence codes: IEA electronic annotation; ISO sequence orthology; TAS traceable author statement

Insulin, the peptide hormone secreted by pancreatic beta cells, plays essential roles in glucose and energy homeostasis. Insulin signaling activates two main intracellular pathways to regulate carbohydrate and fat metabolism and to prompt glucose absorption in insulin sensitive tissues such as skeletal muscle and adipocytes. Deregulation of the pathway has been associated with a number of conditions, primarily diabetes.

Genes annotated directly (27):
- Akt1 (Akt serine/threonine kinase 1): IEA from KEGG; ISO from PID; ISO from SMPDB
- Enpp1 (ectonucleotide pyrophosphatase/phosphodiesterase 1): ISO PMID:17347799
- Grb10 (growth factor receptor bound protein 10): ISO from PID; ISO PMID:17347799
- Grb14 (growth factor receptor bound protein 14): ISO from PID; ISO PMID:17347799; ISO PMID:9748281
- Hras (Hras proto-oncogene, GTPase): IEA from KEGG; ISO from PID; ISO from SMPDB
- Ins1 (insulin I): IEA from KEGG; ISO PMID:17347799
- Insr (insulin receptor): IEA from KEGG; ISO from PID; ISO from SMPDB; 4 more
- Irs1 (insulin receptor substrate 1): TAS PMID:23055040; IEA from KEGG; ISO from PID; 3 more
- Irs2 (insulin receptor substrate 2): TAS PMID:23055040; IEA from KEGG; ISO from SMPDB; 2 more
- Irs3 (insulin receptor substrate 3): TAS PMID:23055040; IEA from KEGG; ISO PMID:16445997
- Irs4 (insulin receptor substrate 4): TAS PMID:23055040; IEA from KEGG
- Pdpk1 (3-phosphoinositide dependent protein kinase 1): IEA from KEGG; ISO from PID; ISO from SMPDB
- Pik3r1 (phosphoinositide-3-kinase regulatory subunit 1): IEA from KEGG; ISO from PID; ISO PMID:12891559
- Pik3r6 (phosphoinositide-3-kinase regulatory subunit 6): ISO from SMPDB
- Prkca (protein kinase C, alpha): ISO PMID:17347799
- Prkcb (protein kinase C, beta): ISO PMID:17347799
- Prkcg (protein kinase C, gamma): ISO PMID:17347799
- Prkcq (protein kinase C, theta): ISO PMID:17347799
- Ptpn1 (protein tyrosine phosphatase, non-receptor type 1): IEA from KEGG; ISO from PID; ISO PMID:12850498; 2 more
- Ptpn11 (protein tyrosine phosphatase, non-receptor type 11): ISO from PID; ISO PMID:12891559; ISO PMID:7711057
- Ptprf (protein tyrosine phosphatase receptor type F): IEA from KEGG; ISO PMID:17347799; ISO PMID:7711057
- Sh2b2 (SH2B adaptor protein 2): IEA from KEGG; ISO from PID; ISO PMID:17347799
- Socs1 (suppressor of cytokine signaling 1): TAS PMID:17010638; IEA from KEGG
- Socs3 (suppressor of cytokine signaling 3): TAS PMID:17010638; IEA from KEGG
- Socs6 (suppressor of cytokine signaling 6): TAS PMID:17010638
- Socs7 (suppressor of cytokine signaling 7): TAS PMID:17010638
- Sos2 (SOS Ras/Rho guanine nucleotide exchange factor 2): IEA from KEGG; ISO PMID:12891559

Genes annotated directly: IEA from KEGG; ISO from PID (12):
- Cbl (Cbl proto-oncogene)
- Rhoq (ras homolog family member Q)
- Inpp5d (inositol polyphosphate-5-phosphatase D)
- Trip10 (thyroid hormone receptor interactor 10)
- Akt2 (Akt serine/threonine kinase 2)
- Pik3ca (phosphatidylinositol-4,5-bisphosphate 3-kinase catalytic subunit alpha)
- Sorbs1 (sorbin and SH3 domain containing 1)
- Exoc7 (exocyst complex component 7)
- Eif4ebp1 (eukaryotic translation initiation factor 4E binding protein 1)
- Prkcz (protein kinase C, zeta)
- Rapgef1 (Rap guanine nucleotide exchange factor (GEF) 1)
- Prkci (protein kinase C, iota)

Genes annotated directly: IEA from KEGG (100):
- Acaca (acetyl-Coenzyme A carboxylase alpha)
- Acacb (acetyl-Coenzyme A carboxylase beta)
- Akt3 (Akt serine/threonine kinase 3)
- Araf (Araf proto-oncogene, serine/threonine kinase)
- Bad (BCL2-associated agonist of cell death)
- Braf (B-Raf proto-oncogene, serine/threonine kinase)
- Calm1 (calmodulin 1)
- Calm2 (calmodulin 2)
- Calm3 (calmodulin 3)
- Calm4 (calmodulin 4)
- Calm5 (calmodulin 5)
- Calml3 (calmodulin-like 3)
- Cblb (Cbl proto-oncogene b)
- Cblc (Cbl proto-oncogene c)
- Crk (Crk proto-oncogene, adaptor protein)
- Crkl (Crk like proto-oncogene, adaptor protein)
- Eif4e (eukaryotic translation initiation factor 4E)
- Eif4e1b (eukaryotic translation initiation factor 4E family member 1B)
- Eif4e2 (eukaryotic translation initiation factor 4E member 2)
- Elk1 (ETS transcription factor ELK1)
- Fasn (fatty acid synthase)
- Fbp1 (fructose bisphosphatase 1)
- Fbp2 (fructose bisphosphatase 2)
- Flot1 (flotillin 1)
- Flot2 (flotillin 2)
- Foxo1 (forkhead box O1)
- G6pc1 (glucose-6-phosphatase catalytic subunit 1)
- Gck (glucokinase)
- Gsk3b (glycogen synthase kinase 3 beta)
- Gys1 (glycogen synthase 1, muscle)
- Gys2 (glycogen synthase 2)
- Hk1 (hexokinase 1)
- Hk2 (hexokinase 2)
- Hk3 (hexokinase 3)
- Hkdc1 (hexokinase domain containing 1)
- Ikbkb (inhibitor of kappaB kinase beta)
- Inpp5k (inositol polyphosphate 5-phosphatase K)
- Kras (Kras proto-oncogene, GTPase)
- Lipe (lipase E, hormone sensitive type)
- Mapk10 (mitogen-activated protein kinase 10)
- Mapk3 (mitogen-activated protein kinase 3)
- Mapk8 (mitogen-activated protein kinase 8)
- Mapk9 (mitogen-activated protein kinase 9)
- Mknk1 (MAP kinase-interacting serine/threonine kinase 1)
- Mknk2 (MAP kinase-interacting serine/threonine kinase 2)
- Mtor (mechanistic target of rapamycin kinase)
- Nras (Nras proto-oncogene, GTPase)
- Pck1 (phosphoenolpyruvate carboxykinase 1, cytosolic)
- Pck2 (phosphoenolpyruvate carboxykinase 2 (mitochondrial))
- Pde3a (phosphodiesterase 3A, cGMP inhibited)
- Pde3b (phosphodiesterase 3B, cGMP-inhibited)
- Phka1 (phosphorylase kinase alpha 1)
- Phka2 (phosphorylase kinase alpha 2)
- Phkb (phosphorylase kinase beta)
- Phkg1 (phosphorylase kinase gamma 1)
- Phkg2 (phosphorylase kinase, gamma 2 (testis))
- Pik3cb (phosphatidylinositol-4,5-bisphosphate 3-kinase catalytic subunit beta)
- Pik3cd (phosphatidylinositol-4,5-bisphosphate 3-kinase catalytic subunit delta)
- Pik3r2 (phosphoinositide-3-kinase regulatory subunit 2)
- Pik3r3 (phosphoinositide-3-kinase regulatory subunit 3)
- Pik3r5 (phosphoinositide-3-kinase regulatory subunit 5)
- Pklr (pyruvate kinase liver and red blood cell)
- Ppargc1a (peroxisome proliferative activated receptor, gamma, coactivator 1 alpha)
- Ppp1ca (protein phosphatase 1 catalytic subunit alpha)
- Ppp1cb (protein phosphatase 1 catalytic subunit beta)
- Ppp1cc (protein phosphatase 1 catalytic subunit gamma)
- Ppp1r3a (protein phosphatase 1, regulatory subunit 3A)
- Ppp1r3b (protein phosphatase 1, regulatory subunit 3B)
- Ppp1r3c (protein phosphatase 1, regulatory subunit 3C)
- Ppp1r3d (protein phosphatase 1, regulatory subunit 3D)
- Prkaa1 (protein kinase, AMP-activated, alpha 1 catalytic subunit)
- Prkaa2 (protein kinase, AMP-activated, alpha 2 catalytic subunit)
- Prkab1 (protein kinase, AMP-activated, beta 1 non-catalytic subunit)
- Prkab2 (protein kinase, AMP-activated, beta 2 non-catalytic subunit)
- Prkaca (protein kinase, cAMP dependent, catalytic, alpha)
- Prkacb (protein kinase, cAMP dependent, catalytic, beta)
- Prkag1 (protein kinase, AMP-activated, gamma 1 non-catalytic subunit)
- Prkag2 (protein kinase, AMP-activated, gamma 2 non-catalytic subunit)
- Prkag3 (protein kinase, AMP-activated, gamma 3 non-catalytic subunit)
- Prkar1a (protein kinase, cAMP dependent regulatory, type I, alpha)
- Prkar1b (protein kinase, cAMP dependent regulatory, type I beta)
- Prkar2a (protein kinase, cAMP dependent regulatory, type II alpha)
- Prkar2b (protein kinase, cAMP dependent regulatory, type II beta)
- Prkx (protein kinase, X-linked)
- Pygb (brain glycogen phosphorylase)
- Pygl (liver glycogen phosphorylase)
- Pygm (muscle glycogen phosphorylase)
- Rheb (Ras homolog enriched in brain)
- Rps6 (ribosomal protein S6)
- Rps6kb1 (ribosomal protein S6 kinase B1)
- Rps6kb2 (ribosomal protein S6 kinase B2)
- Rptor (regulatory associated protein of MTOR, complex 1)
- Shc2 (SHC (Src homology 2 domain containing) transforming protein 2)
- Shc3 (src homology 2 domain-containing transforming protein C3)
- Shc4 (SHC (Src homology 2 domain containing) family, member 4)
- Socs2 (suppressor of cytokine signaling 2)
- Socs4 (suppressor of cytokine signaling 4)
- Srebf1 (sterol regulatory element binding transcription factor 1)
- Tsc1 (TSC complex subunit 1)
- Tsc2 (TSC complex subunit 2)

Genes annotated directly: IEA from KEGG; ISO from PID; ISO from SMPDB; 1 more (4):
Grb2, Shc1, Sos1, Ins2

Genes annotated directly: IEA from KEGG; ISO from SMPDB (6):
Map2k1, Map2k2, Mapk1, Pik3cg, Raf1, Slc2a4

Genes annotated directly: ISO from PID (16):
Cav1, Dok1, Exoc1, Exoc2, Exoc3, Exoc4, Exoc5, Exoc6, F2rl2, Foxo3, Nck1, Nck2, Pard6a, Ptpra, Rasa1, Sgk1

Identifier: PW:0000143
Parent terms: is a peptide and protein hormone signaling pathway; part of energy homeostasis pathway; part of glucose homeostasis pathway
Child terms with annotated genes: altered insulin signaling pathway (2)
